microRNA set: TRIM11
Species: Homo sapiens
Database: miEAA, NPInter mature

microRNAs (5):
- hsa-miR-129-2-3p
- hsa-miR-129-5p
- hsa-miR-196a-3p
- hsa-miR-671-3p
- hsa-miR-769-3p
